Organism: Mus musculus
Source: CellMarker 2.0
Tissue: Liver
Condition: normal

Marker genes (1):
- Itga2b (integrin alpha 2b): experiment (PMID 33024107)

Cell type: Megakaryocyte progenitor cell, Liver
Cell Ontology: CL:0000553
Papers: Predicting cell-to-cell communication networks using NATMI. Nature communications 2020 (PMID 33024107)
